# POU5F1 (POU class 5 homeobox 1)

Organism: Homo sapiens
Source: TFLink, small-scale evidence

Targets (26):
- BMP4 (bone morphogenetic protein 4): chromatin immunoprecipitation assay, inferred by curator [GTRD, TRRUST]; PMID 29087512, 27924024, 17068183
- CDKN1A (cyclin dependent kinase inhibitor 1A): chromatin immunoprecipitation assay, inferred by curator [GTRD, TRRUST]; PMID 19968627, 29087512, 27924024
- CDX2 (caudal type homeobox 2): chromatin immunoprecipitation assay, inferred by curator [GTRD, ReMap, TRRUST]; PMID 29087512, 29126285, 27924024, 17068183
- CRIPTO (cripto, EGF-CFC family member): chromatin immunoprecipitation assay, inferred by curator [GTRD, ReMap, TRRUST]; PMID 29087512, 29126285, 27924024, 17068183
- DDC (dopa decarboxylase): chromatin immunoprecipitation assay, inferred by curator [GTRD, TRRUST]; PMID 29087512, 27924024, 9602135
- DKK1 (dickkopf Wnt signaling pathway inhibitor 1): chromatin immunoprecipitation assay, inferred by curator [GTRD, ReMap, TRRUST]; PMID 29087512, 29126285, 27924024, 17068183
- DLX5 (distal-less homeobox 5): chromatin immunoprecipitation assay, inferred by curator [GTRD, ReMap, TRRUST]; PMID 29087512, 29126285, 27924024, 17068183
- EOMES (eomesodermin): chromatin immunoprecipitation assay, inferred by curator [GTRD, ReMap, TRRUST]; PMID 29087512, 29126285, 27924024, 17068183
- FGF4 (fibroblast growth factor 4): chromatin immunoprecipitation assay, inferred by curator [GTRD, ReMap, TRRUST]; PMID 27924024, 29087512, 29126285, 10801796
- GADD45A (growth arrest and DNA damage inducible alpha): chromatin immunoprecipitation assay, inferred by curator [GTRD, TRRUST]; PMID 11704867, 29087512, 27924024
- GATA6 (GATA binding protein 6): chromatin immunoprecipitation assay, inferred by curator [GTRD, ReMap, TRRUST]; PMID 29126285, 14990861, 17068183, 27924024, 29087512
- HLX (H2.0 like homeobox): chromatin immunoprecipitation assay, inferred by curator [GTRD, ReMap, TRRUST]; PMID 29087512, 29126285, 27924024, 17068183
- ID2 (inhibitor of DNA binding 2): chromatin immunoprecipitation assay, inferred by curator [GTRD, ReMap, TRRUST]; PMID 29087512, 29126285, 27924024, 17068183
- ITGA6 (integrin subunit alpha 6): chromatin immunoprecipitation assay, inferred by curator [GTRD, ReMap, TRRUST]; PMID 29087512, 29126285, 27924024, 22311737
- L1TD1 (LINE1 type transposase domain containing 1): chromatin immunoprecipitation assay, inferred by curator [GTRD, ReMap, TRRUST]; PMID 29087512, 22162396, 29126285, 27924024
- LEFTY1 (left-right determination factor 1): chromatin immunoprecipitation assay, inferred by curator [GTRD, IntAct_via_DoRothEA, ReMap, TRRUST]; PMID 29126285, 24234451, 17068183, 22036565, 27924024, 29087512
- NANOG (Nanog homeobox): chromatin immunoprecipitation assay, inferred by curator [GTRD, ReMap, TFactS_via_DoRothea, TRRUST]; PMID 29126285, 22378194, 18338330, 17068183, 15860457, 22761861 and 2 more
- SEMA6A (semaphorin 6A): chromatin immunoprecipitation assay, inferred by curator [GTRD, ReMap, TRRUST]; PMID 29087512, 29126285, 27924024, 17671748
- SOX17 (SRY-box transcription factor 17): chromatin immunoprecipitation assay, inferred by curator [IntAct_via_DoRothEA, ReMap]; PMID 24234451, 29126285, 19736317
- SOX2 (SRY-box transcription factor 2): chromatin immunoprecipitation assay, inferred by curator [GTRD, IntAct_via_DoRothEA, KEGG_via_DoRothEA, ReMap, TRRUST]; PMID 29126285, 24234451, 27899662, 19736317, 17068183, 27924024 and 1 more
- SPP1 (secreted phosphoprotein 1): chromatin immunoprecipitation assay, inferred by curator [ReMap, TRRUST]; PMID 29087512, 29126285, 11891324
- TBX18 (T-box transcription factor 18): chromatin immunoprecipitation assay, inferred by curator [GTRD, ReMap, TRRUST]; PMID 29087512, 29126285, 27924024, 17068183
- TBXT (T-box transcription factor T): chromatin immunoprecipitation assay, inferred by curator [GTRD, ReMap, TRRUST]; PMID 29087512, 29126285, 27924024, 17068183
- THY1 (Thy-1 cell surface antigen): chromatin immunoprecipitation assay, inferred by curator [GTRD, TRRUST]; PMID 29087512, 27924024, 17068183
- VIP (vasoactive intestinal peptide): chromatin immunoprecipitation assay, inferred by curator [GTRD, TRED]; PMID 27924024, 17202159
- ZFP42 (ZFP42 zinc finger protein): chromatin immunoprecipitation assay, inferred by curator [GTRD, ReMap, TRRUST]; PMID 29087512, 29126285, 27924024, 17068183
